nucleotide transport
Danio rerio, Gene Ontology annotations

The directed movement of a nucleotide, any compound consisting of a nucleoside that is esterified with (ortho)phosphate, into, out of or within a cell.

Identifier: GO:0006862
Parent terms: is a organophosphate ester transport; is a nucleobase-containing compound transport
Child terms with annotated genes: pyrimidine nucleotide transport (3); purine nucleotide transport (19); FAD transport (2); cyclic nucleotide transport (4); nucleotide transmembrane transport (13)
Aspect: biological process
Evidence codes: IEA electronic annotation

Genes annotated directly (3):
- slc25a36b (solute carrier family 25 member 36b): involved in, IEA
- slc25a33 (solute carrier family 25 member 33): involved in, IEA
- slc25a36a (solute carrier family 25 member 36a): involved in, IEA

Further genes annotated to more specific terms (19):
calhm1b, calhm2.2, calhm3, calhm5.1, lrrc8ab, lrrc8c, shoc2, si:dkey-251i10.1, si:dkeyp-122a9.2, si:zfos-323e3.4, slc17a9a, slc25a17, slc25a17l, slc25a23b, slc25a24, slc25a25a, slc25a25b, slc25a42, slc25a51b
